SNED1 (Homo sapiens): relations recorded in curated interaction databases

SNED1 interacts with DYRK1A (BioGRID) [PMID 30979931]; ESR2 (IntAct) [PMID 25604459]; FBXO2 (BioGRID) [PMID 33961781]; PTEN (BioGRID) [PMID 30631154].